Organism: Rattus norvegicus
Source: Gene Ontology annotations
Aspect: molecular function
Evidence codes: IBA biological aspect of ancestor; IEA electronic annotation; IMP mutant phenotype; ISO sequence orthology

Genes annotated directly (2):
- Il10ra: enables, IMP PMID:19428551; IBA; IEA; ISO
- Il10rb: enables, IBA; ISO

GO term: interleukin-10 receptor activity
Combining with interleukin-10 and transmitting the signal from one side of the membrane to the other to initiate a change in cell activity.
Identifier: GO:0004920
Synonyms: IL-10 receptor activity; IL-10R
Parent terms: is a cytokine receptor activity
